Organism: Bos taurus
Source: Gene Ontology annotations
Aspect: biological process
Evidence codes: IBA biological aspect of ancestor; IEA electronic annotation

Genes annotated directly (3):
- SCN10A (sodium voltage-gated channel alpha subunit 10): involved in, IBA; IEA
- SCN2A (sodium voltage-gated channel alpha subunit 2): involved in, IBA; IEA
- SCN4A (sodium voltage-gated channel alpha subunit 4): involved in, IBA

Genes annotated directly: involved in, IEA (7):
KCNH2, SCN11A, SCN1A, SCN2B, SCN3B, SCN5A, YWHAH

Further genes annotated to more specific terms (6):
TRPM4 CACNA2D1 SCN4B CACNA1D SCN1B HCN4

GO term: membrane depolarization during action potential
The process in which membrane potential changes in the depolarizing direction from the negative resting potential towards the positive membrane potential that will be the peak of the action potential.
Identifier: GO:0086010
Parent terms: is a membrane depolarization; part of action potential
Child terms with annotated genes: membrane depolarization during cardiac muscle cell action potential (10)
